GO term: uroporphyrinogen decarboxylase activity
Species: Mus musculus
Database: Gene Ontology annotations
Description: Catalysis of the reaction: uroporphyrinogen-III = coproporphyrinogen + 4 CO2.
Identifier: GO:0004853
Parent terms: is a carboxy-lyase activity
Aspect: molecular function
Evidence codes: IBA biological aspect of ancestor; IDA direct assay; IEA electronic annotation; IMP mutant phenotype; ISO sequence orthology; ISS sequence or structural similarity

Genes annotated directly (1):
- Urod (uroporphyrinogen decarboxylase): enables, IMP PMID:11134514; IMP (occurs in cytosol) PMID:12297827; IMP PMID:17360334; IDA PMID:8661721; 4 more
